Organism: Xenopus tropicalis
Source: Gene Ontology annotations
Aspect: molecular function
Evidence codes: IEA electronic annotation

Genes annotated directly (3):
- entpd3 (ectonucleoside triphosphate diphosphohydrolase 3): enables, IEA
- entpd8 (ectonucleoside triphosphate diphosphohydrolase 8): enables, IEA
- entpd1 (ectonucleoside triphosphate diphosphohydrolase 1): enables, IEA

GO term: apyrase activity
Catalysis of the reaction: a ribonucleoside 5'-triphosphate + 2 H2O = a ribonucleoside 5'-phosphate + 2 phosphate. This reaction consists of two distinct successive phosphate-releasing steps, with NDPs as intermediates. Apyrases are active against both di- and triphosphate nucleotides (NDPs and NTPs) and hydrolyze NTPs to nucleotide monophosphates (NMPs).
Identifier: GO:0004050
Parent terms: is a pyrophosphatase activity
